Organism: Homo sapiens
Source: Harmonizome dataset GeneSigDB Published Gene Signatures
Set type: PubMedID
Association: gene-PubMedID associations by PubMedID of publication reporting gene signature
Measurement: association by data aggregation

Genes (1098):
AATF, ABCC4, ABHD11, ABHD3, ABLIM1, ACACA, ACD, ACOT13, ACSM3, ACTL6A, ACVR1B, ACY1, ADA, ADAP2, ADCK2, ADGRF1, ADIPOR2, ADM5, ADPRHL1, ADSL, AFG3L2, AFTPH, AGBL5, AGO2, AGPAT5,
AHCTF1, AHCY, AIF1L, AK2, AKAP19, AKAP7, AKR1C3, ALG10B, ALG13, ALKBH2, ALKBH7, ALYREF, AMER1, ANAPC1, ANKMY1, ANKRD16, ANKRD20A1, ANKRD34B, ANKRD39, ANXA2R, APBB1IP, APOOL, APPL2, ARFGAP1, ARFGEF2,
ARG2, ARHGAP19, ARHGAP39, ARHGAP8, ARHGEF39, ARID3A, ARID3B, ARL4A, ARMC7, ARMH3, ARRB1, ARSL, ASB13, ASB9, ASF1B, ASRGL1, ATAD2, ATIC, ATL2, ATP5F1D, ATP5MC1, ATP5MG, ATP6V0A2, ATP6V1B1, ATP6V1E2,
AUNIP, AURKA, AURKB, AVPI1, AXIN1, BAG6, BAIAP2L2, BANF1, BARD1, BCCIP, BCDIN3D, BCL2, BCL2L1, BCL2L12, BCO1, BEND3, BIK, BIN1, BIRC5, BKGD, BLM, BOLA2, BRI3BP, BRIX1, BUD23,
C11orf71, C12orf56, C12orf75, C14orf93, C15orf61, C17orf58, C18orf54, C19orf48P, C1orf116, C1orf35, C2CD4B, C2orf15, C5AR1, C5orf34, C6orf52, C8orf34, CAD, CAMKMT, CAPN12, CASC3, CBFA2T2, CBS, CBX2, CBX4, CCDC12,
CCDC138, CCDC198, CCDC34, CCDC47, CCDC51, CCDC59, CCDC86, CCDC97, CCNB1IP1, CCNB2, CCND3, CCNE1, CCNQ, CCNT1, CD2BP2, CDC25A, CDC25B, CDC25C, CDC45, CDCA5, CDCA7, CDCA8, CDH1, CDK2, CDK5RAP3,
CDKAL1, CDKN1B, CDKN2AIP, CDT1, CEBPA, CEBPG, CELSR3, CENPA, CENPE, CENPF, CENPM, CENPN, CENPO, CEP41, CEP44, CEP85, CEP95, CERS6, CERT1, CFAP68, CHAF1B, CHD7, CHKA, CHRAC1, CHRNA5,
CHST6, CHTF18, CITED4, CKAP2L, CKAP5, CKB, CKLF, CKS1B, CLCC1, CLCF1, CLDN16, CLIP2, CLN3, CLTRN, CLUH, CMSS1, CMTM4, CMTM6, CMTM7, CMTM8, CNFN, CNKSR3, CNNM3, CNNM4, CNOT1,
CNOT10, CNOT11, CNOT3, COA1, COG2, COG5, COMTD1, COQ10A, COQ2, COQ5, COQ8A, CORO1B, COX11, COX15, CP, CPM, CPT1A, CPT2, CRAMP1, CRB3, CS, CSE1L, CSF2RA, CSNK2A2, CSPG5,
CSPP1, CTDSPL, CTH, CWC25, CYB561, CYC1, CYFIP2, CYP27B1, CYP2C18, CYP4F11, CYTH3, DAP3, DBNDD1, DCAF12L1, DCAF7, DCPS, DDIAS, DDIT3, DDX18, DDX55, DDX56, DECR2, DEFB1, DENND5B, DEPDC1B,
DFFA, DGAT1, DGCR5, DHX9, DIAPH1, DKC1, DLGAP5, DLL3, DLX5, DMAC2, DMAC2L, DNA2, DNAAF3, DNAAF5, DNM2, DNMT3B, DPM3, DRC10, DRC4, DUS3L, DUSP5, DVL2, DYNC2I2, DYNLL2, DYNLT2B,
DYRK2, E2F2, E2F5, E2F6, EBAG9, EBPL, ECE2, ECH1, ECI1, EDC3, EEF1E1, EEF2K, EFHD1, EHF, EIF1, EIF2A, EIF2D, EIF4E3, EIPR1, ELF3, EMG1, EML1, ENTR1, EP400, EPCAM,
ERBB3, ERCC3, ERP29, ETV4, EXO1, EXOSC1, EXOSC5, EZH2, F12, FA2H, FAAH, FADS1, FAM107B, FAM117B, FAM135A, FAM149A, FAM217B, FAM89A, FANCD2, FANCG, FASN, FASTKD4, FBL, FBLN1, FBXL16,
FBXL6, FBXO17, FBXO46, FBXO5, FCGBP, FDX2, FEN1, FGF18, FGFR1, FGFR3, FGFR4, FHDC1, FKBP1A, FLVCR1, FMC1, FOLR1, FOXC1, FOXD2, FOXM1, FOXRED1, FOXRED2, FRAT2, FSAF1, FUT4, FXYD2,
FZD3, FZD9, GALE, GART, GAS2L3, GCHFR, GCSH, GDA, GDF15, GET4, GGA2, GGT1, GGTLC2, GLDC, GLIS3, GMCL1, GNA13, GNPDA1, GOT1, GPAT3, GPATCH4, GPHN, GPI, GPR160, GPR19,
GPSM2, GPX3, GRAMD4, GRB7, GRTP1, GTF2IRD1, GTF3C5, GTSE1, GUCY1B1, GULP1, GUSB, GUSBP2, H1-0, H1-10, H2AC25, H4C15, HAPLN3, HASPIN, HAUS4, HAUS7, HAUS8, HCN3, HDGF, HELLS, HES4,
HES6, HEXIM2, HGD, HIC2, HINT2, HIP1R, HLA-DMB, HLTF, HMBS, HMGB2, HMGB3, HMGCR, HMMR, HNF1B, HNF4G, HNRNPAB, HOOK1, HOXB7, HOXD1, HRK, HROB, HS3ST1, HSPA14, HSPA9, ICAM2,
IDH3B, IFRD2, IFT52, IGF2BP3, IGFLR1, IL17RB, ILF2, IMP4, IMPA2, IMPDH1, IMPDH2, INAVA, IPO4, IQSEC1, IRX3, IRX5, ISG20, ITCH, ITGB1BP1, ITGB2, ITPKA, IVNS1ABP, JADE1, JAG1, JAG2,
KAT14, KAT6A, KAZALD1, KAZN, KCNG3, KCNH1, KCNJ16, KCNJ2, KCNQ2, KCTD13, KHSRP, KIAA0513, KIF11, KIF12, KIF13B, KIF15, KIF20A, KIF2C, KIF4A, KIFC1, KLHL13, KLHL23, KLHL8, KNTC1, KREMEN2,
KRT10-AS1, KRT86, L2HGDH, L3MBTL2, LACTB2, LAD1, LAMTOR1, LAPTM4B, LARP1B, LBR, LETMD1, LGR4, LHX6, LIG1, LIG3, LIPT1, LITAF, LLGL2, LMNB1, LMNB2, LPCAT3, LRG1, LRPPRC, LRRC26, LRRC28,
LRRC45, LSM2, LTBR, LY6S-AS1, LYAR, MACROD1, MAD1L1, MAD2L2, MANEAL, MAP3K14, MAP7, MAPK8, MARCHF6, MASTL, MATR3, MBD6, MCEE, MCM10, MCM2, MCM3, MCM4, MCM5, MCM6, MCM7, MCU,
MCUR1, MECOM, MED14, MED25, MED30, MELK, MERTK, METTL9, MFHAS1, MGAT4A, MGLL, MGME1, MICU1, MID1IP1, MISP, MITF, MKNK2, MLLT6, MLXIPL, MMAB, MMP7, MND1, MPC1, MPC2, MPHOSPH10,
MPHOSPH9, MPLKIP, MPZL2, MRGBP, MRPL11, MRPL33, MRPS12, MRPS15, MRPS2, MRPS24, MRPS26, MRPS27, MRPS30, MRPS31, MRPS9, MRRF, MRTO4, MSRB1, MTA3, MTCL1, MTCL2, MTERF3, MTFR1, MTFR2, MTHFD2,
MTIF2, MTMR12, MTX1, MUTYH, MVB12B, MVD, MVK, MXD3, MYC, MYEOV, MYLIP, MYO19, MYO9A, MYOF, N4BP2, NAA38, NABP2, NAT10, NBN, NCALD, NCAPD2, NCAPD3, NDC1, NDUFAF2, NDUFB11,
NECAB3, NEK2, NEK8, NELFCD, NELL2, NEMP1, NETO2, NGEF, NHS, NIPSNAP1, NKD2, NKX3-2, NLRP2, NOA1, NOB1, NOLC1, NOP53, NOPCHAP1, NOXA1, NPAS1, NPM3, NPRL3, NR2C2AP, NR2F6, NRARP,
NRM, NSMCE2, NSUN5, NT5C3A, NT5C3B, NT5DC3, NTHL1, NTN1, NUAK2, NUBP1, NUP155, NUP210, NUP214, NUP37, NUP50, NUP62CL, NUP85, NUP93, NVL, NXT1, OARD1, OCEL1, OGDHL, OIP5, ONECUT2,
ORAI1, ORC1, OTX1, OXA1L, P2RX4, PA2G4, PABPC4, PAFAH1B3, PAGR1, PAM16, PANK1, PAQR4, PAQR6, PAQR7, PASK, PAX6, PAX8, PAXBP1, PAXX, PCBD1, PCBP2, PCCB, PCGF1, PCK2, PCLAF,
PCNX3, PDCD2, PDCD2L, PDCL3, PDE9A, PDGFB, PDSS1, PDXK, PECR, PELI2, PEMT, PGBD5, PGD, PGGHG, PHACTR4, PHF5A, PHKA2, PHOSPHO2, PI4KAP2, PIGC, PILRB, PIM3, PIMREG, PIP4P1, PITPNM1,
PIWIL4, PKMYT1, PKN3, PKP4, PLAGL2, PLD6, PLEKHA1, PLEKHB2, PLEKHG2, PLK1, PLK4, PLPBP, PLS1, PNKD, PNKP, PNP, POC1A, PODXL2, POGK, POLD1, POLE, POLE2, POLM, POLQ, POP5,
POR, POU4F1, PPM1B, PPP1CA, PPP1R35, PPP1R3B, PPP1R9A, PPP2R5A, PPTC7, PQBP1, PRAME, PRC1, PRCC, PRELID3B, PRIM1, PRKAB1, PRKCE, PRKCH, PRKDC, PRMT2IP, PRODH, PRPF4, PRRG2, PRXL2A, PSAT1,
PSMB3, PSMC3IP, PSPH, PSRC1, PTK6, PTPDC1, PTPN2, PTPN3, PTPN6, PUM2, PUS1, PXMP2, PYCR1, PYM1, QPRT, QSOX2, RAB2A, RAB3IP, RACGAP1, RAD51AP1, RAD51C, RAD54B, RAD9A, RALY, RAPGEF3,
RAPGEF6, RASL11B, RAVER2, RBKS, RBM4B, RBMX, RCC1, RCE1, RCOR2, RDM1, RECQL4, REPIN1, RFC3, RFC4, RFC5, RGS10, RGS14, RGS20, RHBDL1, RHEX, RHPN2, RILPL2, RIMKLB, RIPK2, RIPK4,
RMI1, RMI2, RNASEH2A, RNASET2, RNF115, RNF19B, RNF220, RNFT2, RNMT, RNPS1, RPA3, RPL12, RPL8, RPLP0, RPS15A, RPS21, RPS26, RPS6KA1, RPS6KA5, RPUSD1, RPUSD3, RRP1B, RRP7A, RRP9, RRS1,
RTKN, RUVBL2, RXYLT1, S100A13, S100A4, SAC3D1, SACK1D, SAPCD2, SBK1, SCARB1, SCD, SCIN, SCNN1A, SCYL1, SDC1, SDHAF1, SDHAF3, SEC14L1, SEH1L, SEMA4A, SEMA4B, SEMA4D, SEMA6A, SERBP1, SERPINB1,
SESTD1, SETBP1, SETD1A, SETDB1, SFMBT1, SFN, SFT2D3, SFXN4, SGK2, SH2D3A, SH2D5, SHISA2, SHMT1, SHMT2, SIGIRR, SIK1, SIVA1, SLBP, SLC16A10, SLC1A4, SLC20A2, SLC25A10, SLC25A15, SLC25A16, SLC25A25,
SLC25A29, SLC29A1, SLC29A2, SLC2A8, SLC34A2, SLC35B1, SLC39A4, SLC3A1, SLC3A2, SLC44A3, SLC45A4, SLC4A11, SLC52A2, SLC5A6, SLC61A1, SLC6A6, SLC7A5, SLCO4A1, SLX9, SMARCC2, SMC4, SMCO4, SMOX, SNHG15, SNORA10,
SNORD25, SNORD31, SNRNP25, SNRNP40, SNRPA, SNRPA1, SNRPB, SNRPF, SNTB1, SOCS3, SOCS4, SON, SOWAHC, SP2, SPATA2, SPC25, SPDL1, SPIRE2, SPOUT1, SPP1, SPSB2, SPTSSA, SRD5A1, SRGAP3, SSH2,
ST3GAL4, STAG3L4, STARD7, STIL, STK40, STMN1, STOML2, STOX1, STRBP, STRN4, SULT1C2, SUPV3L1, SUSD4, SUV39H1, SVBP, SYNE2, SYNM, SYT14, SYTL1, SYTL2, TACC2, TAF15, TAF4, TBC1D31, TBC1D8,
TCFL5, TCIM, TEAD4, TECR, TEDC2, TESMIN, TEX19, TFAM, TFAP2A, TFDP2, TGFBR3, TGIF1, THEM6, THOC3, THOC5, THOC6, THOP1, TICRR, TIMCC, TIMELESS, TIMM10, TIMM44, TJP3, TK1, TKT,
TLCD1, TLCD4, TLE1, TM4SF18, TMC6, TMEM116, TMEM139, TMEM177, TMEM205, TMEM256, TMEM38B, TMEM39B, TMEM69, TMEM9, TMEM97, TMPO, TMT1B, TNF, TNFSF9, TNNC1, TOMM40, TOP1MT, TOP2A, TOP3B, TPK1,
TPRN, TPX2, TRAK1, TRAP1, TRAPPC6A, TRAPPC9, TRIB1, TRIM28, TRIM33, TRIM45, TRIM55, TRIM7, TRIM9, TRIP13, TROAP, TSEN54, TSKU, TSPAN1, TSPAN12, TSPAN15, TSPAN33, TTC13, TTC31, TTC32, TTC39C,
TTK, TTLL12, TULP3, TUT4, TXNDC12, TYMS, TYMSOS, TYSND1, UBALD2, UBE2C, UBQLN4, UBR7, UCKL1, UCP2, UGT1A6, UGT2B11, UGT2B17, UGT2B7, UHRF1, UNC5A, UPP1, UQCRC1, UQCRFS1, USP1, USP11,
USP36, USP42, VARS2, VAV3, VGF, VTCN1, VWA1, WARS1, WBP11, WDR20, WDR4, WDR62, WDR91, WNT7A, WNT7B, WRAP73, WWC1, XPR1, XRCC1, XRCC3, XRCC6, XRN2, YBEY, YIPF6, YOD1,
ZBTB10, ZCCHC14, ZCCHC3, ZCCHC9, ZDHHC7, ZFAND1, ZFP36L2, ZIC2, ZMYND19, ZNF280B, ZNF443, ZNF446, ZNF518A, ZNF581, ZNF594, ZNF618, ZNF695, ZNF74, ZNF823, ZNHIT6, ZNRF3, ZWINT, ZXDC

Set: 20081105-ST-1
Study: PMID:20081105
Link: http://genesigdb.org/genesigdb/signaturedetail.jsp?signatureId=20081105-ST-1
